Disease: guanidinoacetate methyltransferase deficiency
Species: Saccharomyces cerevisiae S288C
Database: Alliance of Genome Resources disease annotations
Description: A cerebral creatine deficiency syndrome that is characterized by severe intellectual disability, seizures, speech problems and involuntary movements, has material basis in homozygous or compound heterozygous mutation in the GAMT gene on chromosome 19p13.
Identifier: DOID:0050799
Synonyms: CCDS2; cerebral creatine deficiency syndrome 2; creatine deficiency syndrome due to GAMT deficiency; DEFICIENCY OF GUANIDINOACETATE METHYLTRANSFERASE; GAMT deficiency
Parent terms: is a cerebral creatine deficiency syndrome; is a movement disease; is a Language Development Disorders
Evidence codes: IEA electronic annotation

Associated genes (1):
- RMT2 (protein-arginine N5-methyltransferase): implicated via orthology, IEA based on GAMT (Hsa), Gamt (Mmu)
